Organism: Homo sapiens
Source: Gene Ontology annotations
Aspect: cellular component
Evidence codes: IBA biological aspect of ancestor; IDA direct assay; IEA electronic annotation

Genes annotated directly (7):
- NPAT (nuclear protein, coactivator of histone transcription): located in, IDA PMID:17068332
- GEMIN6 (gem nuclear organelle associated protein 6): located in, IDA PMID:20513430; IEA
- GEMIN7 (gem nuclear organelle associated protein 7): located in, IDA PMID:20513430; IEA
- HABP4 (hyaluronan binding protein 4): located in, IDA PMID:19523114; IEA
- SMN1 (survival of motor neuron 1, telomeric): is active in, IBA | located in, IDA PMID:11283611; IDA PMID:17068332; IDA PMID:20513430; IDA PMID:8670859; 2 more
- GEMIN2 (gem nuclear organelle associated protein 2): located in, IDA PMID:20513430; IEA
- ZPR1 (ZPR1 zinc finger): located in, IDA PMID:11283611; IDA PMID:17068332; IDA PMID:22422766; IEA

Genes annotated directly: located in, IEA (4):
- DDX20 (DEAD-box helicase 20)
- GEMIN4 (gem nuclear organelle associated protein 4)
- GEMIN5 (gem nuclear organelle associated protein 5)
- GEMIN8 (gem nuclear organelle associated protein 8)

GO term: Gemini of Cajal bodies
Nuclear bodies frequently found near or associated with Cajal bodies (also called coiled bodies or CBs). Gemini of coiled bodies, or 'gems', are similar in size and shape to CBs, and often indistinguishable under the microscope. Unlike CBs, gems do not contain small nuclear ribonucleoproteins (snRNPs); they contain a protein called survivor of motor neurons (SMN) whose function relates to snRNP biogenesis. Gems are believed to assist CBs in snRNP biogenesis, and to play a role in the etiology of spinal muscular atrophy (SMA).
Identifier: GO:0097504
Synonyms: Gemini of coiled bodies; Gems
Parent terms: is a nuclear body
